Organism: Rattus norvegicus
Source: Alliance of Genome Resources disease annotations
Evidence codes: IEP expression pattern

Associated genes (1):
- Rhoa (ras homolog family member A): marker, IEP PMID:17109064

Disease: fetal alcohol syndrome
A fetal alcohol spectrum disorder that results in severe mental and physical defects which can develop in a child when the mother drinks alcohol during pregnancy. The presenting features include craniofacial dysmorphology (microcephaly, smooth philtrum, thin upper lip, small eye openings), pre- and postnatal growth deficiency, and central nervous system dysfunction.
Identifier: DOID:0050665
Parent terms: is a fetal alcohol spectrum disorder; is a syndrome
